Organism: Caenorhabditis elegans
Source: Alliance of Genome Resources disease annotations
Evidence codes: IEA electronic annotation

Associated genes (1):
- clh-3 (Chloride channel protein;Chloride channel protein clh-3): implicated via orthology, IEA based on CLCNKB (Hsa), Clcnkb (Mmu)

Disease: Bartter disease type 3
A Bartter disease that has material basis in homozygous or compound heterozygous mutation in the kidney chloride channel B gene (CLCNKB) on chromosome 1p36.
Identifier: DOID:0110144
Synonyms: BARTS3; Bartter syndrome, classic; Bartter syndrome, type 3
Parent terms: is a Bartter disease
